# cohesin loader activity

Organism: Schizosaccharomyces pombe
Source: Gene Ontology annotations
Aspect: molecular function
Evidence codes: IBA biological aspect of ancestor; IDA direct assay; IEA electronic annotation; IMP mutant phenotype; NAS non-traceable author statement

Facilitating a conformational change to load a cohesin complex around sister chromatids.

Genes annotated directly (2):
- mis4 (adherin Mis4): enables, IMP (part of mitotic sister chromatid cohesion) PMID:24291789; IMP (part of mitotic sister chromatid cohesion) PMID:26687354; IMP PMID:29358048; IDA (has input mitotic cohesin complex; part of mitotic sister chromatid cohesion) PMID:33176147; 1 more
- ssl3 (cohesin loading factor Ssl3): enables, IMP (part of mitotic sister chromatid cohesion) PMID:16682348; IMP PMID:18079700; IMP (part of mitotic sister chromatid cohesion) PMID:24291789; IMP (part of mitotic sister chromatid cohesion) PMID:26687354; 2 more

Complexes and other annotated entities (1):
- SCC2-SCC4 cohesin loader complex: enables, NAS PMID:26687354

Identifier: GO:0061775
Synonyms: cohesin loading activity
Parent terms: is a catalytic activity, acting on DNA
